retinopathy
Homo sapiens, Harmonizome dataset HPO Gene-Disease Associations

Any disease or disorder of the retina. (Experimental Factor Ontology, EFO_0003839)

Link: http://compbio.charite.de/hpoweb/showterm?id=HP:0000488
Set type: phenotype
Association: gene-phenotype associations by mapping disease genes to disease phenotypes
Measurement: association by data aggregation

Genes (71):
CTLA4, IL10, POT1, NSD2, HADHA, WFS1, MEFV, MLX, PEX7, NR2E3, GNPTAB, APOE, PROS1, DPM1, SEMA3E, IDUA, IL12B, MCOLN1, NOD2, KIF11, STAT4, IL12RB2, MT-TK, CDK4, CDKN2B,
PTPN22, TERT, TMEM231, TREX1, LETM1, TERC, CHD7, TLR4, MMACHC, TULP1, ALDH3A2, PRTN3, C4A, FIG4, HLA-B, CDKN2D, CTNS, MT-TL1, ABCC6, COL9A2, MC1R, CISD2, HADHB, AGXT, HLA-DPB1,
NEU1, CP, IL23R, ASXL1, BEST1, TINF2, HBB, COL9A3, MFSD8, PLOD1, CDKN2A, CDH3, PHYH, COL11A1, CEP41, CSPP1, COL2A1, MTTP, COL9A1, MT-TE, NELFA
